Organism: Homo sapiens
Source: DisGeNET, all sources
Class: Disease or Syndrome

Score 0.3 or more (3):
PRNP SOD1 ATF6

Score below 0.1, mostly text-mined (5):
- ADAM10 (ADAM metallopeptidase domain 10)
- C4BPA (complement component 4 binding protein alpha)
- PRDX2 (peroxiredoxin 2)
- ABCB6 (ATP binding cassette subfamily B member 6 (LAN blood group))
- CARD14 (caspase recruitment domain family member 14)

Disease: Scrapie
UMLS: C0036457
